LINC01518
Homo sapiens, Enrichr library lncHUB lncRNA Co-Expression

Set type: genes whose expression correlates most with the named gene across public RNA-seq samples
Resource: https://amp.pharm.mssm.edu/lnchub/

Genes (100):
TP73 TMEM237 CLSTN1 PLEKHH3 SLC46A1 APP TMEM134 OR13A1 BTBD16 SDC1 CAPNS2 SSH3 RBM46 NTF4 SIX1 MAGEA10 OR9K2 BAIAP2 CLMB SGPL1 MAGEA9B SCPEP1 ASCC2 PRSS16 CNOT12
ADAD2 PLA2G2F DIPK2A SLC44A5 HCAR2 GAS6 ZNF606 MTA2 MAGEA9 TFDP3 KRTAP5-10 LYPLA2 MAGEA3 SLCO6A1 CCDC144NL BCAT2 ADAMTS20 PSMG4 OR1G1 TUSC3 SEMA3F PHLDA3 PHEX BRD1 ANKRD65
MEIG1 OR2J3 KREMEN2 MAGEA6 JAG2 GP1BB KRTAP5-9 PAX9 H2BW2 FOXC1 IZUMO1R PAX1 FOXN1 STOX1 PARD6G CHRM4 NADSYN1 NKX2-4 CBY2 TBX1 C1QTNF9 FLOT2 LTB4R NECTIN1 ANKK1
BLCAP CCDC3 ZSCAN4 PHLDB3 SH3BP1 GREP1 ZNF440 PADI3 TCF24 SYCE1 XCL1 TEAD3 IQCM HGS SLC22A23 SYTL1 PLTP CEP44 H3-5 RIPK4 C12orf56 SCN4B PAQR7 GJB7 CDC42BPG
